Organism: Homo sapiens
Source: Probes & Drugs

Targets (4):
- ESR2 (estrogen receptor 2): cellular pActivity 8.46
- ESR1 (estrogen receptor 1): cellular pActivity 7.3
- PDE4D (phosphodiesterase 4D): biochemical pActivity 6.2
- PDE5A (phosphodiesterase 5A): cellular pActivity 5.89

Compound: Licoflavone C
